microRNA set: One carbon metabolism and related pathways
Species: Homo sapiens
Database: miEAA, miRPathDB WikiPathways mature

microRNAs (15):
- hsa-miR-7114-5p
- hsa-miR-433-5p
- hsa-miR-5590-3p
- hsa-miR-142-5p
- hsa-miR-548as-3p
- hsa-miR-4774-5p
- hsa-miR-4298
- hsa-miR-492
- hsa-miR-638
- hsa-miR-193b-3p
- hsa-miR-134-3p
- hsa-miR-1302
- hsa-miR-6735-3p
- hsa-miR-6861-3p
- hsa-miR-1911-3p
